Organism: Homo sapiens
Source: DGIdb

Targets (5):
- GMNN (geminin DNA replication inhibitor): DTC
- TDP1 (tyrosyl-DNA phosphodiesterase 1): DTC
- EHMT2 (euchromatic histone lysine methyltransferase 2): DTC
- ALDH1A1 (aldehyde dehydrogenase 1 family member A1): DTC
- G6PD (glucose-6-phosphate dehydrogenase): PharmGKB

Compound: DIMERCAPROL
